Gene list: PATZ1 human tf ARCHS4 coexpression
Species: Homo sapiens
Database: Enrichr library ARCHS4 TFs Coexp
Set type: genes whose expression correlates most with the named gene across public RNA-seq samples
Resource: http://amp.pharm.mssm.edu/archs4

Genes (299):
ADAMTS7, ADGRL1, AF277315.13, AIF1L, ANKRD26, ARHGAP33, ARID1A, ARID3B, ARVCF, AUTS2, B4GALNT4, BCL9, BEND3, BRD1, BRSK2, CACNA1H, CACNG4, CACNG7, CAMK1D, CBS, CBX2, CDH24, CECR2, CELSR3, CENPV,
CHD4, CHD8, CHERP, CHST10, CNIH2, CNTFR, COL26A1, CPSF1, CPSF7, CSNK1E, CTB-85P21.1, CTBP2, CTCF, CTXN1, CYTH2, DAZAP1, DBNDD1, DCAF15, DDAH2, DDR1, DDX17, DDX51, DPYSL3, DPYSL4, DPYSL5,
DRAXIN, DTX3, DTX4, DVL2, DYNLL2, EEF1A1, EEF1G, EEF2, EFS, EHMT2, EIF3L, EPB41L5, EVL, FAM171A2, FBN3, FBRSL1, FBXL19, FGFR1, FGFR3, FUS, FZD8, GAL3ST4, GATAD2A, GDF11, GID8,
GIGYF1, GLIS2, GNB1, GOLGA2P7, GPC2, GREB1L, GRIK5, GRIPAP1, GTF2IP1, GTF2IP4, H1-10, H2AZ2, H3-3A, HCFC1, HES5, HIP1, HNRNPA0, HNRNPA1, HNRNPA3, HNRNPAB, HNRNPD, HNRNPDL, HS6ST1, ID4, IGDCC3,
IGF2BP1, IGF2BP2, IGFBP2, IGLON5, IL17RD, ILF3, INTS6L, IPO9, JPT2, KDM1A, KDM2B, KDM5B, KHDRBS1, KHSRP, KIF26A, KIF5C, KLHL25, KPNB1, LEMD1, LENG9, LHX1, LHX5, LIN28A, LINGO1, LLGL1,
LMNB1, LOC102724560, LRIG1, LRRN1, LSM14B, MAGED4B, MAGEF1, MAP6, MAU2, MAZ, MDK, MEX3A, MIDN, MLLT1, MN1, MTA1, MYH10, N4BP3, NACC1, NALF2, NCOA5, NDN, NIPSNAP1, NKAIN1, NKAIN4,
NLGN2, NOTCH1, NSD2, NT5DC2, NUCKS1, OBSL1, PABPN1, PAGR1, PARP1, PBX2, PCGF2, PCGF3, PELP1, PGBD1, PHC1, PHF13, PHF21B, PHGDH, PLCG1, PLPPR3, PLXNB1, PODXL, POU2F1, POU3F3, POU3F4,
POU5F1, PPDPF, PPP1R26, PRIMA1, PRR12, PRRC2A, PRRC2B, PSIP1, PTBP1, PTOV1, RAB11FIP3, RACK1, RAX, RBM10, RBM15B, RCC2, RCOR2, REC8, REPIN1, RND2, RNF44, ROR2, RP11-325O24.5, RPL10A, RPL11,
RPL13A, RPL17, RPL35A, RPL37, RPL37A, RPL7A, RPRML, RPS10, RPS11, RPS15AP38, RPS2, RPS7, RPS8, RPSA, SALL1, SALL2, SALL3, SBK1, SEMA4C, SEMA5B, SEMA6A, SEPHS1, SEPTIN3, SETD1A, SF1,
SFPQ, SFRP2, SH2B1, SIX5, SLC25A29, SLC25A6, SLC35E2B, SLC7A3, SMARCA4, SMARCB1, SMARCC1, SMARCD1, SMO, SNRNP200, SOX1, SOX12, SOX2, SOX21, SPINDOC, SREBF2, SSBP3, SSRP1, STRN4, SUGP2, SYNGAP1,
TBC1D16, TBCD, TCF3, TCF7L1, TCP11L1, TEAD2, TGIF2, TIMELESS, TLE1, TMEM94, TNPO2, TRAF4, TRIM24, TRIM28, TRIM71, TSPAN11, TSPAN18, TUBB, TUBB2B, U2AF2, UBA1, UBTF, UTP20, VANGL2, VARS2,
VRTN, WDR6, WIZ, WSCD1, YLPM1, ZBED4, ZBTB12, ZBTB46, ZFTA, ZIC2, ZIC5, ZMYM3, ZNF205, ZNF219, ZNF358, ZNF423, ZNF48, ZNF512B, ZNF532, ZNF618, ZNF738, ZNF775, ZSCAN10, ZSCAN18
